HOXB2 (homeobox B2)
Homo sapiens, TFLink, small- and large-scale evidence

Targets (1):
- OTX2 (orthodenticle homeobox 2)
